Relations of Homo sapiens MRPS9 in curated interaction databases, through Pathway Commons

MRPS9 interacts with AARS2 (BioGRID) [PMID 34079125]; ABT1 (BioGRID) [PMID 33961781]; ACAD9 (BioGRID) [PMID 32877691]; ADARB1 (BioGRID) [PMID 33961781]; ALYREF (IntAct/BioGRID) [PMID 30833792]; AMOT (IntAct/BioGRID) [PMID 24981860]; AMOTL1 (BioGRID) [PMID 24981860]; APOBEC3D (BioGRID) [PMID 33961781]; APOL2 (IntAct/BioGRID) [PMID 26496610]; APP (IntAct) [PMID 31413325, 35914814]; AR (IntAct/BioGRID) [PMID 33640491]; ARL14 (BioGRID) [PMID 35844135]; ARMC8 (BioGRID) [PMID 29911972]; ATAD3A (IntAct) [PMID 22453275]; ATAD3B (IntAct) [PMID 22453275]; ATG16L1 (BioGRID) [PMID 30196744]; ATP6V1C2 (IntAct/BioGRID) [PMID 26496610]; ATXN7L1 (IntAct/BioGRID) [PMID 30021884]; AUH (BioGRID) [PMID 32877691]; AURKAIP1 (IntAct/BioGRID) [PMID 28514442, 29568061, 32737313, 33961781]; AXL (IntAct/BioGRID) [PMID 35384245]; BCCIP (IntAct/BioGRID) [PMID 32296183]; BHLHA15 (IntAct/BioGRID) [PMID 28514442, 33961781]; BIRC3 (BioGRID) [PMID 30948266]; BRD7 (BioGRID) [PMID 30940648].
MRPS9 interacts with C1QBP (BioGRID) [PMID 22904065, 32877691]; C8orf33 (BioGRID) [PMID 35271311]; C8orf82 (BioGRID) [PMID 32877691]; CAND1 (IntAct/BioGRID) [PMID 21145461]; CBX6 (BioGRID) [PMID 33961781]; CCDC59 (IntAct/BioGRID) [PMID 28514442, 33961781]; CCDC90B (BioGRID) [PMID 32877691]; CCNDBP1 (IntAct/HPRD) [PMID 16169070]; CDX1 (IntAct/BioGRID) [PMID 28514442, 33961781]; CELF1 (BioGRID) [PMID 29395067]; CEP250 (BioGRID) [PMID 23443559]; CFTR (IntAct) [PMID 36012204]; CGAS (BioGRID) [PMID 30471916]; CHAF1A (IntAct/BioGRID) [PMID 30021884]; CHCHD1 (IntAct/BioGRID) [PMID 32737313, 32877691]; CLPB (BioGRID) [PMID 32877691]; CLPP (BioGRID) [PMID 32628020]; COX15 (BioGRID) [PMID 32877691]; COX4I1 (BioGRID) [PMID 34079125]; COX8A (BioGRID) [PMID 34079125]; CPSF6 (BioGRID) [PMID 35271311]; CRYZ (BioGRID) [PMID 32877691]; CS (BioGRID) [PMID 32877691, 34079125]; CTCF (BioGRID) [PMID 35271311]; CUL3 (IntAct/BioGRID) [PMID 21145461, 35563538].
MRPS9 interacts with CUL7 (BioGRID) [PMID 31343991]; DAP3 (IntAct/BioGRID) [PMID 24981860, 26344197, 32737313, 33961781]; DAZL (BioGRID) [PMID 29395067]; DDRGK1 (BioGRID) [PMID 32807901]; DDX28 (BioGRID) [PMID 32877691]; DDX56 (IntAct/BioGRID) [PMID 17353931]; DHX30 (BioGRID) [PMID 32877691]; DISC1 (IntAct) [PMID 31413325]; DNAJA3 (BioGRID) [PMID 33957083]; DNAJC15 (BioGRID) [PMID 33957083]; DNAJC19 (BioGRID) [PMID 33957083]; DNAJC28 (BioGRID) [PMID 33957083]; DNAJC30 (BioGRID) [PMID 33957083]; DNAJC4 (BioGRID) [PMID 33957083]; DOT1L (BioGRID) [PMID 35850772]; E4F1 (IntAct/BioGRID) [PMID 28514442, 33961781]; EFTUD2 (BioGRID) [PMID 28515276]; ELAVL1 (BioGRID) [PMID 29395067]; EMC2 (IntAct/BioGRID) [PMID 26496610]; ERAL1 (BioGRID) [PMID 33961781]; ESR1 (IntAct/BioGRID) [PMID 21182205]; ESR2 (IntAct/BioGRID) [PMID 21182203, 25604459, 29509190]; EWSR1 (BioGRID) [PMID 22939629]; EXD2 (BioGRID) [PMID 32877691]; FAM120A (BioGRID) [PMID 33961781].
MRPS9 interacts with FASTKD2 (BioGRID) [PMID 32877691]; FASTKD3 (BioGRID) [PMID 32877691]; FASTKD5 (BioGRID) [PMID 32877691]; FAU (BioGRID) [PMID 33961781]; FBXO32 (BioGRID) [PMID 33462405]; FBXW11 (BioGRID) [PMID 25900982]; FBXW7 (BioGRID) [PMID 33658012]; FGF17 (BioGRID) [PMID 33961781]; FGF8 (IntAct/BioGRID) [PMID 28514442, 33961781]; FGFR1 (IntAct/BioGRID) [PMID 35384245]; FGFR3 (IntAct/BioGRID) [PMID 35384245]; FHIP1B (IntAct) [PMID 34882091]; FHIP2B (IntAct) [PMID 34882091]; FLT4 (IntAct/BioGRID) [PMID 35384245]; FYB2 (IntAct/BioGRID) [PMID 30021884]; FZR1 (BioGRID) [PMID 33306668]; GADD45GIP1 (IntAct) [PMID 32737313]; GATD3 (BioGRID) [PMID 32877691]; GFM1 (IntAct/BioGRID) [PMID 32737313, 32877691]; GFM2 (BioGRID) [PMID 32877691]; GLI4 (BioGRID) [PMID 33961781]; GNL2 (BioGRID) [PMID 33961781]; GRSF1 (BioGRID) [PMID 29395067, 32877691]; GRWD1 (BioGRID) [PMID 29991511]; H1-7 (BioGRID) [PMID 33961781].
MRPS9 interacts with H2AB2 (BioGRID) [PMID 33961781]; H2AB3 (BioGRID) [PMID 33961781]; H2AC11 (BioGRID) [PMID 33961781]; H2AC13 (BioGRID) [PMID 33961781]; H2AC15 (BioGRID) [PMID 33961781]; H2AC16 (BioGRID) [PMID 33961781]; H2AC17 (BioGRID) [PMID 33961781]; H2AC18 (BioGRID) [PMID 33961781]; H2AC19 (BioGRID) [PMID 33961781]; H3-7 (BioGRID) [PMID 30021884]; H3C1 (IntAct/BioGRID) [PMID 29568061]; H3C10 (IntAct/BioGRID) [PMID 29568061]; H3C11 (IntAct/BioGRID) [PMID 29568061]; H3C12 (IntAct/BioGRID) [PMID 29568061]; H3C13 (IntAct) [PMID 30021884]; H3C14 (IntAct) [PMID 30021884]; H3C15 (IntAct) [PMID 30021884]; H3C2 (IntAct/BioGRID) [PMID 29568061]; H3C3 (IntAct/BioGRID) [PMID 29568061]; H3C4 (IntAct/BioGRID) [PMID 29568061]; H3C6 (IntAct/BioGRID) [PMID 29568061]; H3C7 (IntAct/BioGRID) [PMID 29568061]; H3C8 (IntAct/BioGRID) [PMID 29568061]; HABP4 (BioGRID) [PMID 28695742]; HAP1 (IntAct/BioGRID/HPRD) [PMID 16169070].
MRPS9 interacts with HECTD3 (BioGRID) [PMID 33961781]; HECW2 (BioGRID) [PMID 24163370]; HEXIM1 (BioGRID) [PMID 29845934]; HINT2 (BioGRID) [PMID 32877691]; HNRNPA1 (IntAct/BioGRID) [PMID 25324306, 26186194, 28514442, 33961781]; HNRNPC (BioGRID) [PMID 22939629]; HNRNPDL (BioGRID) [PMID 26186194]; HNRNPH1 (BioGRID) [PMID 35271311]; HNRNPM (BioGRID) [PMID 22939629]; HNRNPR (BioGRID) [PMID 22939629]; HNRNPU (IntAct/BioGRID) [PMID 26496610, 33961781]; HNRNPUL2 (BioGRID) [PMID 33961781]; HSCB (BioGRID) [PMID 33957083]; HSPA9 (BioGRID) [PMID 33957083]; HSPD1 (IntAct/BioGRID) [PMID 29568061]; HTRA4 (IntAct/BioGRID) [PMID 31470122]; IGF2BP1 (BioGRID) [PMID 29395067]; IGF2BP2 (BioGRID) [PMID 29395067]; IGF2BP3 (BioGRID) [PMID 33961781]; ILF3 (BioGRID) [PMID 22939629]; IMMP2L (IntAct/BioGRID) [PMID 31617661]; INS (BioGRID) [PMID 32457219]; JUN (IntAct) [PMID 25609649]; KBTBD7 (IntAct/BioGRID) [PMID 28514442]; KLF12 (IntAct/BioGRID) [PMID 35140242].
MRPS9 interacts with KLF15 (IntAct/BioGRID) [PMID 35140242]; KLF16 (IntAct/BioGRID) [PMID 35140242]; KLF4 (IntAct/BioGRID) [PMID 35140242]; L1TD1 (IntAct) [PMID 25702638]; LAMTOR3 (BioGRID) [PMID 22939629]; LARP7 (BioGRID) [PMID 29845934]; LIN28A (IntAct/BioGRID) [PMID 33961781, 34816099]; LIN28B (BioGRID) [PMID 33961781]; LMTK3 (IntAct/BioGRID) [PMID 35384245]; LONP1 (BioGRID) [PMID 32877691]; LRPPRC (BioGRID) [PMID 32877691]; LRRK2 (IntAct) [PMID 31046837]; LTK (IntAct/BioGRID) [PMID 35384245]; LUC7L (BioGRID) [PMID 26186194]; MAFB (BioGRID) [PMID 31822558]; MALAT1 (BioGRID) [PMID 28973437]; MAP4K3 (BioGRID) [PMID 32640226]; MAST1 (IntAct/BioGRID) [PMID 32707033]; MCAT (BioGRID) [PMID 33961781]; MCU (BioGRID) [PMID 32877691]; MCUB (BioGRID) [PMID 32877691]; MCUR1 (BioGRID) [PMID 32877691]; MDH2 (BioGRID) [PMID 32877691]; MEN1 (BioGRID) [PMID 35850772]; MEPCE (BioGRID) [PMID 29845934].
MRPS9 interacts with METTL15 (BioGRID) [PMID 32877691]; METTL17 (BioGRID) [PMID 32877691, 33961781]; MEX3B (BioGRID) [PMID 29395067]; MGST3 (IntAct) [PMID 29568061]; MPHOSPH6 (BIND) [PMID 15231747]; MRM1 (BioGRID) [PMID 29568061]; MRPL10 (IntAct) [PMID 32737313]; MRPL11 (IntAct/BioGRID) [PMID 32737313, 32877691]; MRPL12 (IntAct/BioGRID) [PMID 22939629, 32737313]; MRPL13 (IntAct/BioGRID) [PMID 22939629, 32737313]; MRPL14 (IntAct) [PMID 32737313]; MRPL15 (IntAct) [PMID 32737313]; MRPL16 (IntAct) [PMID 32737313]; MRPL17 (IntAct) [PMID 32737313]; MRPL18 (BioGRID) [PMID 33961781]; MRPL19 (IntAct) [PMID 32737313]; MRPL2 (IntAct/BioGRID) [PMID 32737313, 33961781]; MRPL20 (IntAct) [PMID 32737313]; MRPL21 (IntAct/BioGRID) [PMID 22939629, 32737313]; MRPL23 (IntAct/BioGRID) [PMID 22939629, 32737313]; MRPL24 (IntAct) [PMID 32737313]; MRPL27 (IntAct) [PMID 32737313]; MRPL28 (IntAct) [PMID 32737313]; MRPL3 (IntAct/BioGRID) [PMID 22939629, 32737313]; MRPL30 (IntAct) [PMID 32737313].
MRPS9 interacts with MRPL32 (IntAct/BioGRID) [PMID 22939629, 32737313]; MRPL33 (IntAct) [PMID 32737313]; MRPL34 (IntAct) [PMID 32737313]; MRPL35 (IntAct) [PMID 32737313]; MRPL36 (IntAct) [PMID 32737313]; MRPL37 (IntAct) [PMID 32737313]; MRPL38 (IntAct/BioGRID) [PMID 22939629, 32737313]; MRPL39 (IntAct/BioGRID) [PMID 22939629, 32737313]; MRPL4 (IntAct) [PMID 32737313]; MRPL40 (IntAct/BioGRID) [PMID 22939629, 32737313]; MRPL41 (IntAct/BioGRID) [PMID 22939629, 32737313]; MRPL42 (IntAct/BioGRID) [PMID 22939629, 32737313]; MRPL43 (IntAct) [PMID 32737313]; MRPL44 (IntAct) [PMID 32737313]; MRPL45 (IntAct) [PMID 32737313]; MRPL46 (IntAct) [PMID 32737313]; MRPL47 (IntAct) [PMID 32737313]; MRPL48 (IntAct) [PMID 32737313]; MRPL49 (IntAct) [PMID 32737313]; MRPL50 (IntAct/BioGRID) [PMID 22939629, 32737313]; MRPL51 (IntAct) [PMID 32737313]; MRPL53 (IntAct) [PMID 32737313]; MRPL54 (IntAct) [PMID 32737313]; MRPL55 (IntAct/BioGRID) [PMID 22939629, 32737313]; MRPL57 (IntAct) [PMID 32737313].
MRPS9 interacts with MRPL58 (IntAct/BioGRID) [PMID 20186120, 32737313, 32877691]; MRPL9 (IntAct) [PMID 32737313]; MRPS10 (IntAct/BioGRID) [PMID 32737313, 33961781]; MRPS11 (IntAct/BioGRID) [PMID 26186194, 28514442, 32737313, 33961781]; MRPS12 (IntAct/BioGRID) [PMID 32737313, 32877691]; MRPS14 (IntAct/BioGRID) [PMID 32737313, 33961781]; MRPS15 (IntAct/BioGRID) [PMID 28514442, 32737313, 33961781]; MRPS16 (IntAct/BioGRID) [PMID 22939629, 26344197, 32737313, 33961781]; MRPS17 (IntAct/BioGRID) [PMID 32737313, 33961781]; MRPS18A (IntAct) [PMID 32737313]; MRPS18B (IntAct/BioGRID) [PMID 22939629, 26344197, 32737313, 33961781]; MRPS18C (IntAct/BioGRID) [PMID 32737313, 33961781]; MRPS2 (IntAct/BioGRID) [PMID 22939629, 24981860, 26186194, 26344197, 28514442, 32737313 and 1 more]; MRPS21 (IntAct/BioGRID) [PMID 22939629, 32737313, 33961781]; MRPS22 (IntAct/BioGRID) [PMID 26344197, 32737313, 33961781]; MRPS23 (IntAct/BioGRID) [PMID 24981860, 26344197, 32737313, 33961781]; MRPS24 (IntAct/BioGRID) [PMID 24981860, 32737313, 33961781]; MRPS25 (IntAct/BioGRID) [PMID 22939629, 32737313, 33961781]; MRPS26 (IntAct/BioGRID) [PMID 22939629, 32737313, 32877691, 33961781]; MRPS27 (IntAct/BioGRID) [PMID 28514442, 32737313, 33961781]; MRPS28 (IntAct/BioGRID) [PMID 22939629, 24981860, 32737313]; MRPS30 (IntAct) [PMID 32737313]; MRPS31 (IntAct/BioGRID) [PMID 24981860, 26186194, 26344197, 28514442, 32737313, 33961781]; MRPS33 (IntAct/BioGRID) [PMID 32737313, 33961781]; MRPS34 (IntAct/BioGRID) [PMID 28514442, 32737313, 33961781].
MRPS9 interacts with MRPS35 (IntAct/BioGRID) [PMID 24981860, 26344197, 32737313, 33961781]; MRPS5 (IntAct/BioGRID) [PMID 26186194, 28514442, 32737313, 33961781]; MRPS6 (IntAct/BioGRID) [PMID 32737313, 33961781]; MRPS7 (IntAct/BioGRID) [PMID 22939629, 26344197, 32737313, 33961781]; MRRF (BioGRID) [PMID 32877691]; MTERF3 (BioGRID) [PMID 32877691]; MTFMT (BioGRID) [PMID 32877691]; MTG1 (BioGRID) [PMID 32877691]; MTG2 (BioGRID) [PMID 32877691]; MTIF2 (BioGRID) [PMID 32877691]; MTIF3 (BioGRID) [PMID 32877691]; MTNAP1 (BioGRID) [PMID 32877691]; MTRES1 (BioGRID) [PMID 32877691]; MTRF1 (BioGRID) [PMID 32877691]; MTRF1L (BioGRID) [PMID 32877691]; MTRFR (BioGRID) [PMID 32877691]; MYC (BioGRID) [PMID 35013218, 36424410]; MYCN (BioGRID) [PMID 35013218]; NAPA (BioGRID) [PMID 35271311]; NEIL1 (BioGRID) [PMID 33961781]; NGRN (BioGRID) [PMID 32877691]; NOA1 (BioGRID) [PMID 33961781]; NOL12 (IntAct/BioGRID) [PMID 26186194, 28514442, 33961781]; NOP53 (IntAct/BioGRID) [PMID 28514442, 33961781]; NPLOC4 (BioGRID) [PMID 22939629].
MRPS9 interacts with NPM1 (BioGRID) [PMID 35271311]; NR2C2 (BioGRID) [PMID 30463901]; NR3C1 (BioGRID) [PMID 31182584]; NSA2 (BioGRID) [PMID 26186194]; NTRK1 (BioGRID) [PMID 25921289]; NUDCD2 (BioGRID) [PMID 32665550]; NUP42 (BioGRID) [PMID 33961781]; NXF1 (BioGRID) [PMID 29395067]; OTC (BioGRID) [PMID 32877691]; PABPC5 (BioGRID) [PMID 33961781]; PARK7 (IntAct/BioGRID) [PMID 29128334]; PDGFB (IntAct/BioGRID) [PMID 28514442, 33961781]; PDHA1 (BioGRID) [PMID 34079125]; PDK1 (IntAct/BioGRID) [PMID 29568061]; PLEKHA4 (BioGRID) [PMID 31091453]; PMPCA (BioGRID) [PMID 32877691]; PMPCB (BioGRID) [PMID 32877691]; PRKCI (IntAct/BioGRID) [PMID 31980649]; PRKN (BioGRID) [PMID 35256949, 35509820]; PRR3 (BioGRID) [PMID 33961781]; PRRC2A (BioGRID) [PMID 29395067]; PSMA4 (BioGRID) [PMID 26344197]; PSMA5 (BioGRID) [PMID 26344197]; PSMB1 (BioGRID) [PMID 26344197]; PSMB2 (BioGRID) [PMID 26344197].
MRPS9 interacts with PSMB8 (BioGRID) [PMID 26344197]; PTCD3 (IntAct/BioGRID) [PMID 26344197, 32737313, 33961781]; PTEN (BioGRID) [PMID 31685992]; PTPN11 (IntAct) [PMID 35384245]; RAD18 (BioGRID) [PMID 31076518]; RARA (BioGRID) [PMID 35271311]; RBM3 (BioGRID) [PMID 26472337]; RBM39 (BioGRID) [PMID 35271311]; RBM42 (IntAct/BioGRID) [PMID 28514442]; RBM47 (BioGRID) [PMID 33961781]; RBM4B (IntAct/HPRD) [PMID 16169070]; RBMS2 (BioGRID) [PMID 33961781]; RBMS3 (BioGRID) [PMID 33961781]; RC3H1 (BioGRID) [PMID 30209976]; RC3H2 (BioGRID) [PMID 30209976]; RCHY1 (BioGRID) [PMID 34091597]; RECQL4 (BioGRID) [PMID 29229926, 34921745]; RHOG (BioGRID) [PMID 31871319]; RIOK1 (BioGRID) [PMID 21081503]; RMND1 (BioGRID) [PMID 32877691]; RPL10 (BioGRID) [PMID 33961781]; RPL13 (BioGRID) [PMID 26186194, 33961781]; RPL17 (BioGRID) [PMID 33961781]; RPL18 (IntAct/BioGRID) [PMID 28514442, 33961781]; RPL19 (BioGRID) [PMID 33961781].
MRPS9 interacts with RPL26L1 (BioGRID) [PMID 33961781]; RPL27A (BioGRID) [PMID 33961781]; RPL3 (BioGRID) [PMID 33961781]; RPL35 (BioGRID) [PMID 33961781]; RPL36AL (BioGRID) [PMID 33961781]; RPL37 (BioGRID) [PMID 33961781]; RPL4 (BioGRID) [PMID 33961781]; RPL6 (IntAct/BioGRID) [PMID 26186194, 28514442, 33961781]; RPS18 (BioGRID) [PMID 22939629]; RPS6 (IntAct/BioGRID) [PMID 29568061, 33961781]; RPS8 (IntAct/BioGRID) [PMID 26186194, 28514442, 33961781]; RPS9 (BioGRID) [PMID 33961781]; RPUSD3 (BioGRID) [PMID 32877691]; RPUSD4 (BioGRID) [PMID 32877691]; RRS1 (IntAct/BioGRID) [PMID 28514442, 33961781]; SDHA (BioGRID) [PMID 22939629]; SERBP1 (BioGRID) [PMID 28695742]; SIRT4 (IntAct) [PMID 25525879]; SLC25A12 (BioGRID) [PMID 32877691]; SLC25A51 (BioGRID) [PMID 32877691]; SLC3A2 (BioGRID) [PMID 22939629]; SLIRP (BioGRID) [PMID 32877691]; SNRNP70 (IntAct/BioGRID) [PMID 28514442, 29802200, 33961781]; SNRPA (BioGRID) [PMID 35271311]; SNRPB (BioGRID) [PMID 35271311].
MRPS9 interacts with SOX15 (IntAct/BioGRID) [PMID 35140242]; SOX2 (IntAct/BioGRID) [PMID 23667531, 34732716, 35140242]; SPDL1 (BioGRID) [PMID 30258100]; SQSTM1 (IntAct/BioGRID) [PMID 20562859, 30581152]; SRP14 (BioGRID) [PMID 33961781]; SRSF1 (BioGRID) [PMID 33961781]; SRSF3 (BioGRID) [PMID 33961781]; SRSF5 (BioGRID) [PMID 33961781]; SRSF6 (BioGRID) [PMID 33961781]; SRSF7 (BioGRID) [PMID 33961781]; SSBP1 (IntAct/BioGRID) [PMID 22453275, 32877691]; STARD13 (IntAct/BioGRID) [PMID 30021884]; STAU1 (BioGRID) [PMID 30948266]; STRBP (IntAct/BioGRID) [PMID 28514442, 33961781]; SULF2 (BioGRID) [PMID 33961781]; SUPV3L1 (BioGRID) [PMID 33961781]; SURF1 (BioGRID) [PMID 32877691]; SURF6 (BioGRID) [PMID 33961781]; TACO1 (BioGRID) [PMID 32877691]; TBRG4 (BioGRID) [PMID 32877691]; TCF7L2 (IntAct/BioGRID) [PMID 30833792]; TEFM (BioGRID) [PMID 32877691]; TEK (IntAct/BioGRID) [PMID 35384245]; TERF1 (IntAct/BioGRID) [PMID 26496610]; TFAM (IntAct/BioGRID) [PMID 22453275, 32877691].
MRPS9 interacts with TGM6 (IntAct/BioGRID) [PMID 30021884]; TIMM29 (BioGRID) [PMID 32877691]; TIPARP (BioGRID) [PMID 35439318]; TLX1 (IntAct/BioGRID) [PMID 35140242]; TLX2 (IntAct/BioGRID) [PMID 35140242]; TLX3 (IntAct/BioGRID) [PMID 35140242]; TMEM70 (BioGRID) [PMID 32877691]; TP53 (BioGRID) [PMID 23443559]; TRA2A (IntAct/BioGRID) [PMID 26186194, 28514442, 33961781]; TRAP1 (BioGRID) [PMID 34079125]; TRIM28 (BioGRID) [PMID 29955894]; TRIM31 (BioGRID) [PMID 34650049]; TRIM67 (BioGRID) [PMID 36215168]; TRMT10B (IntAct/BioGRID) [PMID 26186194, 28514442, 33961781]; TRMT61B (IntAct/BioGRID) [PMID 29568061]; TRUB2 (BioGRID) [PMID 32877691]; TSFM (BioGRID) [PMID 32877691]; TUFM (BioGRID) [PMID 32877691]; TULP3 (BioGRID) [PMID 33187986]; U2AF2 (IntAct/BioGRID) [PMID 28514442, 33961781]; UBE2O (BioGRID) [PMID 36273042]; UFL1 (BioGRID) [PMID 32807901]; VHL (BioGRID) [PMID 35205757]; VWA8 (BioGRID) [PMID 32877691]; WDR5 (BioGRID) [PMID 33022573].
MRPS9 interacts with XRN2 (BioGRID) [PMID 29395067]; YBX1 (BioGRID) [PMID 33961781]; YBX2 (BioGRID) [PMID 33961781]; ZBTB48 (IntAct/BioGRID) [PMID 28514442, 33961781]; ZC3H3 (IntAct/BioGRID) [PMID 26186194, 28514442, 33961781]; ZC3HAV1 (IntAct/BioGRID) [PMID 28514442, 29395067, 33961781]; ZKSCAN8 (BioGRID) [PMID 33961781]; ZNF169 (IntAct/BioGRID) [PMID 28514442, 33961781]; ZNF2 (IntAct/BioGRID) [PMID 28514442, 33961781]; ZNF331 (IntAct/BioGRID) [PMID 28514442]; ZNF346 (BioGRID) [PMID 33961781]; ZNF460 (BioGRID) [PMID 33961781]; ZNF467 (BioGRID) [PMID 33961781]; ZNF485 (BioGRID) [PMID 33961781]; ZNF550 (IntAct/BioGRID) [PMID 28514442, 33961781]; ZNF574 (IntAct/BioGRID) [PMID 28514442, 33961781]; ZNF689 (BioGRID) [PMID 33961781]; ZNF707 (IntAct/BioGRID) [PMID 26186194, 28514442, 33961781]; ZNF746 (BioGRID) [PMID 25315684]; ZNF764 (BioGRID) [PMID 33961781]; ZNF777 (BioGRID) [PMID 33961781]; ZRANB1 (BioGRID) [PMID 35944360]; ZZEF1 (BioGRID) [PMID 33961781].
MRPS9 is in a complex with AURKAIP1 (IntAct) [PMID 14681455, 25838379, 26789594, 27023846]; CHCHD1 (IntAct) [PMID 14681455, 25838379, 26789594, 27023846]; DAP3 (IntAct/CORUM) [PMID 14681386, 14681455, 25838379, 26789594, 27023846]; KGD4 (CORUM) [PMID 14681386]; LACTB (CORUM) [PMID 14681386]; MRPL1 (CORUM) [PMID 14681386]; MRPL10 (CORUM) [PMID 14681386]; MRPL11 (CORUM) [PMID 14681386]; MRPL12 (CORUM) [PMID 14681386]; MRPL13 (CORUM) [PMID 14681386]; MRPL14 (CORUM) [PMID 14681386]; MRPL15 (CORUM) [PMID 14681386]; MRPL16 (CORUM) [PMID 14681386]; MRPL17 (CORUM) [PMID 14681386]; MRPL18 (CORUM) [PMID 14681386]; MRPL19 (CORUM) [PMID 14681386]; MRPL2 (CORUM) [PMID 14681386]; MRPL20 (CORUM) [PMID 14681386]; MRPL21 (CORUM) [PMID 14681386]; MRPL22 (CORUM) [PMID 14681386]; MRPL23 (CORUM) [PMID 14681386]; MRPL24 (CORUM) [PMID 14681386]; MRPL27 (CORUM) [PMID 14681386]; MRPL28 (CORUM) [PMID 14681386]; MRPL3 (CORUM) [PMID 14681386].
MRPS9 is in a complex with MRPL30 (CORUM) [PMID 14681386]; MRPL32 (CORUM) [PMID 14681386]; MRPL33 (CORUM) [PMID 14681386]; MRPL34 (CORUM) [PMID 14681386]; MRPL35 (CORUM) [PMID 14681386]; MRPL36 (CORUM) [PMID 14681386]; MRPL37 (CORUM) [PMID 14681386]; MRPL38 (CORUM) [PMID 14681386]; MRPL39 (CORUM) [PMID 14681386]; MRPL4 (CORUM) [PMID 14681386]; MRPL40 (CORUM) [PMID 14681386]; MRPL41 (CORUM) [PMID 14681386]; MRPL42 (CORUM) [PMID 14681386]; MRPL43 (CORUM) [PMID 14681386]; MRPL44 (CORUM) [PMID 14681386]; MRPL45 (CORUM) [PMID 14681386]; MRPL46 (CORUM) [PMID 14681386]; MRPL47 (CORUM) [PMID 14681386]; MRPL48 (CORUM) [PMID 14681386]; MRPL49 (CORUM) [PMID 14681386]; MRPL50 (CORUM) [PMID 14681386]; MRPL51 (CORUM) [PMID 14681386]; MRPL52 (CORUM) [PMID 14681386]; MRPL53 (CORUM) [PMID 14681386]; MRPL54 (CORUM) [PMID 14681386].
MRPS9 is in a complex with MRPL55 (CORUM) [PMID 14681386]; MRPL9 (CORUM) [PMID 14681386]; MRPS10 (IntAct/CORUM) [PMID 14681386, 14681455, 25838379, 26789594, 27023846]; MRPS11 (IntAct/CORUM) [PMID 14681386, 14681455, 25838379, 26789594, 27023846]; MRPS12 (IntAct/CORUM) [PMID 14681386, 14681455, 25838379, 26789594, 27023846]; MRPS14 (IntAct/CORUM) [PMID 14681386, 14681455, 25838379, 26789594, 27023846]; MRPS15 (IntAct/CORUM) [PMID 14681386, 14681455, 25838379, 26789594, 27023846]; MRPS16 (IntAct/CORUM) [PMID 14681386, 14681455, 25838379, 26789594, 27023846]; MRPS17 (IntAct/CORUM) [PMID 14681386, 14681455, 25838379, 26789594, 27023846]; MRPS18A (CORUM) [PMID 14681386]; MRPS18B (IntAct/CORUM) [PMID 14681386, 14681455, 25838379, 26789594, 27023846]; MRPS18C (IntAct/CORUM) [PMID 14681386, 14681455, 25838379, 26789594, 27023846]; MRPS2 (IntAct/CORUM) [PMID 14681386, 14681455, 25838379, 26789594, 27023846]; MRPS21 (IntAct/CORUM) [PMID 14681386, 14681455, 25838379, 26789594, 27023846]; MRPS22 (IntAct/CORUM) [PMID 14681386, 14681455, 25838379, 26789594, 27023846]; MRPS23 (IntAct/CORUM) [PMID 14681386, 14681455, 25838379, 26789594, 27023846]; MRPS24 (IntAct/CORUM) [PMID 14681386, 14681455, 25838379, 26789594, 27023846]; MRPS25 (IntAct/CORUM) [PMID 14681386, 14681455, 25838379, 26789594, 27023846]; MRPS26 (IntAct/CORUM) [PMID 14681386, 14681455, 25838379, 26789594, 27023846]; MRPS27 (IntAct/CORUM) [PMID 14681386, 14681455, 25838379, 26789594, 27023846]; MRPS28 (IntAct/CORUM) [PMID 14681386, 14681455, 25838379, 26789594, 27023846]; MRPS30 (CORUM) [PMID 14681386]; MRPS31 (IntAct/CORUM) [PMID 14681386, 14681455, 25838379, 26789594, 27023846]; MRPS33 (IntAct/CORUM) [PMID 14681386, 14681455, 25838379, 26789594, 27023846]; MRPS34 (IntAct/CORUM) [PMID 14681386, 14681455, 25838379, 26789594, 27023846].
MRPS9 is in a complex with MRPS35 (IntAct/CORUM) [PMID 14681386, 14681455, 25838379, 26789594, 27023846]; MRPS5 (IntAct/CORUM) [PMID 14681386, 14681455, 25838379, 26789594, 27023846]; MRPS6 (IntAct/CORUM) [PMID 14681386, 14681455, 25838379, 26789594, 27023846]; MRPS7 (IntAct/CORUM) [PMID 14681386, 14681455, 25838379, 26789594, 27023846]; PTCD3 (IntAct) [PMID 14681455, 25838379, 26789594, 27023846].